carnitine biosynthetic process
Caenorhabditis elegans, Gene Ontology annotations

The chemical reactions and pathways resulting in the formation of carnitine (hydroxy-trimethyl aminobutyric acid), a compound that participates in the transfer of acyl groups across the inner mitochondrial membrane.

Identifier: GO:0045329
Synonyms: carnitine anabolism; carnitine biosynthesis; carnitine formation; carnitine synthesis; vitamin Bt biosynthesis; vitamin Bt biosynthetic process
Parent terms: is a amino-acid betaine biosynthetic process; is a carnitine metabolic process
Aspect: biological process
Evidence codes: IBA biological aspect of ancestor; IEA electronic annotation; IMP mutant phenotype

Genes annotated directly (2):
- gbh-2 (Trimethyllysine dioxygenase, mitochondrial): involved in, IEA; IBA
- gbh-1 (putative gamma-butyrobetaine dioxygenase): involved in, IMP PMID:41022783; IEA; IBA
